# protein O-linked glycosylation via mannose

Organism: Gallus gallus
Source: Gene Ontology annotations
Aspect: biological process
Evidence codes: IBA biological aspect of ancestor; IEA electronic annotation; ISS sequence or structural similarity

A glycoprotein biosynthetic process starting with the covalent linkage of a mannose via an alpha-glycosidic bond to the oxygen atom of a serine or threonine side chain in a protein, which can be further elongated with the sequential addition of sugar units resulting in the formation of a protein O-linked glycan.

Genes annotated directly (4):
- LARGE1 (LARGE xylosyl- and glucuronyltransferase 1): involved in, IBA; IEA; ISS
- POMGNT2 (protein O-linked mannose N-acetylglucosaminyltransferase 2 (beta 1,4-)): involved in, ISS; IBA; IEA
- LARGE2 (LARGE xylosyl- and glucuronyltransferase 2): involved in, IBA; IEA; ISS
- RXYLT1 (ribitol xylosyltransferase 1): involved in, IEA; IBA

Genes annotated directly: involved in, IBA; IEA (6):
TMTC1, POMT2, ISPD, LOC121108177, TMTC4, POMT1

Genes annotated directly: involved in, IEA (5):
DPM1, TMTC2, TMEM260, TMTC3, FKTN

Identifier: GO:0035269
Synonyms: protein amino acid O-linked mannosylation
Parent terms: is a protein O-linked glycosylation
